Organism: Mus musculus
Source: MSigDB 2026.2.Mm, Mammalian Phenotype Ontology

Members (62):
- Tedc2 (tubulin epsilon and delta complex 2)
- Ptk2 (PTK2 protein tyrosine kinase 2)
- Otx2 (orthodenticle homeobox 2)
- Rpl38 (ribosomal protein L38)
- T (brachyury, T-box transcription factor T)
- Tjp1 (tight junction protein 1)
- Gt(ROSA)26Sor (gene trap ROSA 26, Philippe Soriano)
- Vangl2 (VANGL planar cell polarity 2)
- Mixl1 (Mix paired-like homeobox)
- Crb2 (crumbs family member 2)
- Pxn (paxillin)
- Csk (c-src tyrosine kinase)
- Ovol2 (ovo like zinc finger 2)
- Tcf7l1 (transcription factor 7 like 1 (T cell specific, HMG box))
- Stk11 (serine/threonine kinase 11)
- Ptpn11 (protein tyrosine phosphatase, non-receptor type 11)
- Ldb1 (LIM domain binding 1)
- Noto (notochord homeobox)
- Afdn (afadin, adherens junction formation factor)
- Gli2 (GLI-Kruppel family member GLI2)
- Foxc1 (forkhead box C1)
- Shh (sonic hedgehog signaling molecule)
- Rbl2 (RB transcriptional corepressor like 2)
- Wnt3a (WNT family member 3A)
- Lefty2 (left-right determination factor 2)
- Dll1 (delta like canonical Notch ligand 1)
- Pax1 (paired box 1)
- Foxh1 (forkhead box H1)
- Epha2 (Eph receptor A2)
- Chrd (chordin)
- Foxp4 (forkhead box P4)
- Stil (Scl/Tal1 interrupting locus)
- Cripto (cripto, EGF-CFC family member)
- Col2a1 (collagen, type II, alpha 1)
- Kat2a (K(lysine) acetyltransferase 2A)
- Amn (amnionless)
- Hira (histone cell cycle regulator)
- Apc (APC, WNT signaling pathway regulator)
- Mib1 (MIB E3 ubiquitin protein ligase 1)
- Notch1 (notch 1)
- Zic3 (zinc finger protein of the cerebellum 3)
- Nkx3-2 (NK3 homeobox 2)
- Nodal (nodal growth differentiation factor)
- Zfp568 (zinc finger protein 568)
- Gdf3 (growth differentiation factor 3)
- Axin1 (axin 1)
- Zic2 (zinc finger protein of the cerebellum 2)
- Rttn (rotatin)
- Nog (noggin)
- Intu (inturned planar cell polarity protein)
- Etl4 (enhancer trap locus 4)
- Fn1 (fibronectin 1)
- Tbx6 (T-box 6)
- Twsg1 (twisted gastrulation BMP signaling modulator 1)
- Dact1 (dishevelled-binding antagonist of beta-catenin 1)
- Kdm6a (lysine (K)-specific demethylase 6A)
- Smad2 (SMAD family member 2)
- Ppp1r35 (protein phosphatase 1, regulatory subunit 35)
- Palb2 (partner and localizer of BRCA2)
- Dync2li1 (dynein cytoplasmic 2 light intermediate chain 1)
- Plpp3 (phospholipid phosphatase 3)
- Foxa2 (forkhead box A2)

Gene set: MP_ABNORMAL_NOTOCHORD_MORPHOLOGY
any structural anomaly of the axial fibrocellular cord in embryos around which develops the vertebral primordia
Exact source: MP:0002825
